# RBPJ 22232070 ChIP-Seq NCS Mouse

Organism: Mus musculus
Source: Enrichr library ChEA 2022
Set type: target genes near binding peaks of a transcription factor in ChIP experiments
Resource: https://maayanlab.cloud/chea3/

Genes (24):
Abi2, Aff3, Ankrd39, Bag2, Bmpr2, Ctdsp1, Cul3, Dner, Dnpep, Epha4, Fam178b, Gpr45, Hspd1, Igfbp2, Irs1, Klf7, Lipt1, Mrpl44, Pax3, Rdh10, Rev1, Rpl37a, Sf3b1, Tcea1

Study: PMID:22232070
